Organism: Homo sapiens
Source: miEAA, NPInter mature

microRNAs (10):
- hsa-miR-136-3p
- hsa-miR-3064-3p
- hsa-miR-6504-3p
- hsa-miR-149-3p
- hsa-miR-215-5p
- hsa-miR-10b-3p
- hsa-miR-221-3p
- hsa-miR-192-3p
- hsa-miR-106a-3p
- hsa-miR-10a-3p

microRNA set: AC004463.6
